microRNA set: GO0008219 cell death
Species: Rattus norvegicus
Database: miEAA, miRWalk GO mature

microRNAs (11):
- rno-miR-145-5p
- rno-let-7e
- rno-miR-15b-5p
- rno-miR-222-3p
- rno-miR-221-3p
- rno-let-7e-5p
- rno-let-7a-5p
- rno-miR-16-5p
- rno-let-7d-5p
- rno-miR-494-3p
- rno-miR-1-3p
